# Left Bundle-Branch Block

Organism: Homo sapiens
Source: Harmonizome dataset DisGeNET Gene-Disease Associations
Set type: disease
Association: gene-disease associations curated from genetic association studies
Measurement: genetic association by data aggregation from genome-wide association and other genetic association studies

Genes (24):
- ACE (angiotensin I converting enzyme)
- AZU1 (azurocidin 1)
- CALCR (calcitonin receptor)
- CALR (calreticulin)
- DES (desmin)
- HDLBP (high density lipoprotein binding protein)
- HEBP1 (heme binding protein 1)
- LORICRIN (loricrin cornified envelope precursor protein)
- LOXL2 (lysyl oxidase like 2)
- MYBPC3 (myosin binding protein C3)
- NFATC4 (nuclear factor of activated T cells 4)
- NPRL3 (NPR3 like, GATOR1 complex subunit)
- NSF (N-ethylmaleimide sensitive factor, vesicle fusing ATPase)
- P2RY12 (purinergic receptor P2Y12)
- PMP22 (peripheral myelin protein 22)
- PRKAG2 (protein kinase AMP-activated non-catalytic subunit gamma 2)
- SCN5A (sodium voltage-gated channel alpha subunit 5)
- SLBP (stem-loop histone mRNA binding protein)
- SLC6A8 (solute carrier family 6 member 8)
- SRF (serum response factor)
- STAM2 (signal transducing adaptor molecule 2)
- UBE2Z (ubiquitin conjugating enzyme E2 Z)
- USE1 (unconventional SNARE in the ER 1)
- VPS13D (vacuolar protein sorting 13 homolog D)

Link: https://www.disgenet.org/browser/0/1/0/C0023211
